PRDM5 (PR/SET domain 5)
Homo sapiens, ChEA3 tissue library, lung

Content: genes co-expressed with the factor in samples of this tissue

Co-expressed genes (300):
GALR1 ZNF717 CHRNA7 DRAXIN NXNL2 ZKSCAN3 KIF6 LRRC57 RILPL2 UNC13C ZBTB8A SLC4A5 ZNF280D RP11-307A17.2 ASPA ZNF670-ZNF695 CCDC30 GOLGA6L22 ZNF506 ZNF37BP SPATA6L CCDC122 CFAP69 KCNB1 RP11-9J18.1
RP11-484L7.2 CYP46A1 AP002962.1 INTU WDR17 LINC02898 FBXO15 ACSM2A ADGRG4 IGFL4 ERVW-1 CCDC169 ZNG1F SPTLC3 TPH2 MYLK3 PGBD2 GADL1 KCNK6 CACNB4 ALPK1 CLN5 ZNF471 PTCHD4 ZC3H11D
ALG11 DYNAP ACOT11 CA6 EPB41L4A ADAM32 CAPS2 SCAI STK33 FAM47E CYB5R5 POTEC RAD51D B4GALNT2 PDE6A ZSCAN30 SKINT1L CTD-2554C21.2 C4BPB ZNF788P WTIP C8orf74 AGO3 PCDHA4 EPPIN
SLC22A25 FAM221A ABCC9 TBC1D32 ZNF493 ZDHHC15 TECRL CARF EFCAB6 FAM228B ANKLE1 CCDC125 CYB5R4 TTC34 RP11-749H20.3 TEX9 NOPCHAP1 RP11-47I22.4 MTRFR AC008072.1 EYS RP11-536C10.3 AL023806.1 TMC2 KATNAL2
CFAP92 USHBP1 EFCAB3 ASB3 HTRA4 UNC80 TBCK ANKRD20A3P SANBR CCDC144A SHC4 ZNF519 CCDC158 MGAT4C C8orf34 RDH16 HTN1 FER FRK RP11-308D16.2 APOL4 ODF2L PEAK1 STK3 ZNF583
ABCA9 KIAA1328 CECR7 FGF13 FAM241A ZNF780A RP11-381O7.3 ANKRD20A8P LDHAL6CP ATP6V0A2 CFAP54 ZNF562 NEGR1 MIPOL1 UTS2B KPNA5 RP11-526A4.1 L2HGDH SERPINA10 FSIP2 TCTN1 GLIPR1L2 SULT1B1 TEX35 TMEM212
REV3L ZNF844 NIBAN3 TIGD1 ZNF555 HLA-L RP1-76C18.1 ADAMTSL3 OPHN1 SHPRH REDIC1 MBD5 PPIP5K2 HTN3 GRIN2B SCART1 CHP2 LCLAT1 RPS6KA5 RP11-646I6.3 MYORG DDHD1 DELEC1 ATP9B FOXL2NB
RP11-153M7.3 RP11-402K9.1 MAB21L3 KIAA2012 ZNF793 PATE4 WDPCP INO80C PGM5P2 FTO NEDD4 ORC4 HELB OR4A14P TMEM182 MROH7 TCAF2 MRPS17P1 KLHL33 TTC7B ABRAXAS1 RGMA HUNK SRD5A1 NANOG
RP11-74M13.4 SLC35E3 RPS4XP5 ATP10B ZNF445 SZT2 RPAP2 UGGT2 CYSLTR1 ZNF429 ZFPM2 ADH4 C4orf36 GSG1 DPY19L2P2 CT476828.21 CT476828.5 LRTM3 BLOC1S6 AKR1B15 TMEM45A MCF2L2 KLF8 RP5-1063M23.3 CA5A
STRC STOML1 LARGE1 OR11A1 CT476828.20 RGSL1 DNM1P51 STARD8 LRRTM4 GSTM2 CRYBB2P1 PARP15 SULT1C5P CCDC148 CYP3A5 TPTEP1 FGGY MPV17L FOXD4L5 ATXN3 NAPG ZNF225 RP11-10O17.1 USP33 SPP2
XKR9 RASEF TBC1D8B DUX4L19 SHISA9 ZNF480 NFX1 CCDC90B MED9 GYG2P1 THUMPD1 ANKRD36BP2 ADCY2 CES3 XKR4 REXO1L1P SBF2 DNAH8 CCDC171 CSPG4P12 DUX4L26 AC010886.2 SYCP1 SLC2A5 SCD5
ACSF3 C15orf40 ZNF585B DCDC1 ZNF529 CCDC144BP GNRHR2 ROCK1P1 TBC1D29P RPL3L SLC38A9 FAM135B CPN2 TPM3P9 PACRGL PUS7L ZNF621 BBS5 DMD CHMP1B2P AC009299.4 PCDH15 FAM153B ASB4 ZNF891
